Organism: Bos taurus
Source: Gene Ontology annotations
Aspect: biological process
Evidence codes: ISS sequence or structural similarity

Genes annotated directly (3):
- GLUL (glutamate-ammonia ligase): involved in, ISS
- ZDHHC16 (zinc finger DHHC-type palmitoyltransferase 16): involved in, ISS
- SELENOK (selenoprotein K): involved in, ISS

Further genes annotated to more specific terms (2):
- ZDHHC21 (zinc finger DHHC-type palmitoyltransferase 21)
- CLIP3 (CAP-Gly domain containing linker protein 3)

GO term: protein palmitoylation
The covalent attachment of a palmitoyl group to a protein.
Identifier: GO:0018345
Synonyms: protein amino acid palmitoylation
Parent terms: is a protein lipidation; is a protein acylation
Child terms with annotated genes: peptidyl-L-cysteine S-palmitoylation (2)
